leukotriene D4 biosynthetic process
Homo sapiens, Harmonizome dataset GO Biological Process Annotations 2023

Link: http://amigo.geneontology.org/amigo/term/GO_1901750
Set type: biological process
Association: gene-biological process associations from curated gene annotations
Measurement: association by literature curation

Genes (10):
- GGT1 (gamma-glutamyltransferase 1)
- GGT2P (gamma-glutamyltransferase 2, pseudogene)
- GGT3P (gamma-glutamyltransferase 3 pseudogene)
- GGT5 (gamma-glutamyltransferase 5)
- GGT6 (gamma-glutamyltransferase 6)
- GGT7 (gamma-glutamyltransferase 7)
- GGTA1 (glycoprotein alpha-galactosyltransferase 1 (inactive))
- GGTLC1 (gamma-glutamyltransferase light chain 1)
- GGTLC2 (gamma-glutamyltransferase light chain 2)
- GGTLC3 (gamma-glutamyltransferase light chain family member 3)
